Organism: Homo sapiens
Source: Enrichr library PhenGenI Association 2021
Set type: genes mapped to variants associated with a trait
Resource: https://www.ncbi.nlm.nih.gov/gap/phegeni

Genes (34):
RPL7AP61, CACNA2D1, LINC03041, MIR196A1, TRIB1, ADARB2-AS1, DKK3, IZUMO3, LINC00824, AAK1, BNC2, USP47, EBF1, LINC02915, ARHGEF4, TUSC1, MARK2P11, LINC00700, COX6CP3, EYS, SHB, CHCHD3P2, PSMD6, LINC00470, PSMA6P4,
SLC44A3, MTHFD2P5, RPL9P28, PRICKLE2-AS1, MIR1208, RPL31P48, NUP98, CYCSP8, LINC00861

Set: 13,16,19-Docosatrienoic Acid
